Organism: Saccharomyces cerevisiae S288C
Source: Gene Ontology annotations
Aspect: biological process
Evidence codes: IBA biological aspect of ancestor; IDA direct assay; IEA electronic annotation; IMP mutant phenotype; ISA sequence alignment; NAS non-traceable author statement

Genes annotated directly (7):
- PDR17 (phosphatidylinositol transporter): involved in, NAS PMID:24366873
- PSD2 (phosphatidylserine decarboxylase 2): involved in, NAS PMID:24366873
- TCB3 (Tcb3p): involved in, IDA PMID:33933446; IMP PMID:33933446
- MDM35 (Mdm35p): involved in, IDA PMID:26235513; IBA
- OSH7 (oxysterol-binding protein related protein OSH7): involved in, IDA PMID:23934110; IDA PMID:26206936; IEA; ISA PMID:11238399
- UPS1 (Ups1p): involved in, IDA PMID:23042293; IMP PMID:23042293; IDA PMID:26235513
- OSH6 (oxysterol-binding protein OSH6): involved in, IDA PMID:23934110; IDA PMID:26206936; IEA

Complexes and other annotated entities (1):
- PSTB lipid transfer acceptor membrane complex: involved in, NAS PMID:24366873

GO term: intermembrane phospholipid transfer
The transport of phospholipids between membranes in which a phospholipid molecule is transported through an aqueous phase from the outer leaflet of a donor membrane to the outer leaflet of an acceptor membrane.
Identifier: GO:0120010
Parent terms: is a phospholipid transport; is a intermembrane lipid transfer
